Set: abnormal bleeding
Species: Homo sapiens
Database: Harmonizome dataset GWASdb SNP-Phenotype Associations
Link: http://jjwanglab.org/gwasdb/gwasdb2/gwasdb2/go_trait/HP:0001892
Set type: phenotype
Association: gene-phenotype associations by manual GWAS curation
Measurement: genetic association by data aggregation from genome-wide association and other genetic association studies

Genes (7):
- SLC39A11 (solute carrier family 39 member 11)
- ST6GALNAC3 (ST6 N-acetylgalactosaminide alpha-2,6-sialyltransferase 3)
- TBC1D9 (TBC1 domain family member 9)
- WWOX (WW domain containing oxidoreductase)
- MGAT5B (alpha-1,6-mannosylglycoprotein 6-beta-N-acetylglucosaminyltransferase B)
- NPAS3 (neuronal PAS domain protein 3)
- DPYSL2 (dihydropyrimidinase like 2)
